AdrenalCortex
Homo sapiens, Harmonizome dataset BioGPS Human Cell Type and Tissue Gene Expression Profiles

The outer portion of the adrenal glands that produces several steroid hormones, including cortisol and aldosterone. (BRENDA Tissue and Enzyme Source Ontology, BTO_0000045)

Set type: cell type or tissue
Association: gene-cell type or tissue associations by differential expression of gene across cell types and tissues
Measurement: gene expression by microarray

High expression (800):
CSRNP1, HOXA7, HYMAI, NR4A2, NR4A3, EOLA2, MC2R, EOLA1, ABCC3, CYP21A2, MOB4, CLCN7, CYP11B1, CYP11B2, HOXA5, PNMT, SLC47A1, MINAR1, TNXB, WHR1, KIF16B, C2CD2, LDLR, FOXK2, ABCB1,
VSTM4, TH, FOXP3, DBH, AOX1, SREBF1, RAB20, CACNA1H, MCOLN3, PER1, PGAP1, ATP1B3, CASP9, NR4A1, ZNF331, NPC1, DMAP1, SCARB1, TIPARP, MIR22HG, LCN1, DLG5, CD55, CCDC85C, FDPS,
ZNF219, MEG3, EIF4A3, SLC16A9, NECTIN2, HSPD1, SCAP, TACR1, SH3BP5, INSR, HSPE1, POR, RANBP2, SLC19A2, CCDC106, MIDN, EGR1, MLXIPL, C1orf56, IDI1, VPS37B, CYB5B, WDR45B, ACADVL, FDXR,
CARTPT, AIRE, GRAMD1B, ALDH3A2, AKR1B1, ZFAND5, RBBP7, SEMA6A, SYNPO, RIMS2, MRPL33, GRAMD4, PDGFD, KLHDC8B, SORBS2, KRT31, ALAS1, KCNK3, NDEL1, CTNNAL1, DHCR24, TAOK2, CHRNB2, USP36, GTF2H5,
CCN3, PPP2R1A, C7, SOX3, CAMK1, FOSL2, AAMDC, SIK1, EBP, SEMA3B, PHACTR2, TADA2A, FDX1, ARC, MERTK, MGARP, ABTB2, NR1H4, NKAIN1, CYP11A1, STAR, RHPN1-AS1, DLK1, SOAT1, PGM5,
ATP4A, TP73, HSD3B2, TONSL, TBX4, CYP17A1, GCNA, GEM, LEP, DNAJC12, MVD, CD46, GSTA4, IRX4, OR1F2P, CDKL1, CCNT1, KCNQ1, OR1J1, DCAF13, SLC8B1, C6orf47, HOXA6, EFHC2, PTP4A1,
BIN3, POLR1B, MXRA5, NSDHL, CES1P1, PODNL1, EGR3, MIR622, KCNJ5, PTPRH, MTCL2, KIF26B, TAF6L, NRP2, TOB1, FBXW4P1, TESK1, APOC1, ZFHX4, RGN, ACTN4, SLC35F6, OTOF, CHGA, PRKACA,
ST3GAL5, AAAS, ZNF14, RPL35A, HEYL, NFIC, SGK1, IMPACT, CCDC69, ECE1, PLA2G2F, SLC34A1, DYM, MAT2A, MAP3K5, EIF4G2, IL33R, PNMA3, RARRES2, SLC23A2, FGF9, TBX3, PLAGL1, IL18BP, DDB1,
AMELX, PHAF1, C10orf95, ALDH3B2, PDK4, POP1, HSD3B1, AADAC, CTH, WHRN, DDR2, PACSIN3, IRS2, CREM, SAA3P, AASS, IL3RA, RBPJL, FRMPD1, CCDC144A, DNASE2, RPS4X, FOSB, CYP2A7P1, EPHX1,
NPAS1, PDE8A, RDX, GET4, XAGE5, FADS1, SBNO2, POFUT2, MFSD11, PBX3, FAM66D, CTTN, GAN, EXO5, LINC00472, TLE6, PNPLA8, SPATA31F2P, ST3GAL4, USP49, SRC, POMT2, LINC01587, PDE6B, USP48,
P3H4, HHLA1, AVPI1, CMA1, ARHGEF40, ACACB, GATA6, TEAD1, ZNF234, DIP2A, FNDC4, GTF2H3, DXO, RBM41, CSDC2, MYO7A, NFKBIA, LIPE, RHOBTB1, POU3F4, NR5A1, ARFGAP3, PEG10, SLC4A10, ZNF189,
LSS, H4C7, PDZD7, ZNF787, ZMYND8, ANKMY1, TBC1D4, MLEC, MT2A, TAT, NPY, FCN2, PRR11, RPL23AP32, FSTL3, FGF18, H2BC13, FAT2, NTN3, RAB38, PAPSS2, P3H2, CPB1, RANBP10, SLC26A2,
TNR, FAM182A, BBLN, PROX1, BTG2, GRB14, ZBED1, HIF1A, NTMT1, LTBR, UGCG, APOE, COX7A2L, NXPH4, BABAM2, PCNX1, NCR1, CCR10, PRDX2, PEBP1, COBLL1, RAPGEF1, DAPP1, ABCD1, FBH1,
C22orf31, LONRF2, PRIM2, WASL, ABCD2, TNFRSF10C, NEIL1, TNFRSF1A, ABCG5, KIF25-AS1, TM7SF2, NFIL3, PYY2, HEMK2, HOXD12, MSMO1, GDF2, SQLE, ASAP3, SLIT2, PCDH11Y, CASZ1, GALR1, SH2B2, KLK14,
KRT81, ATXN7L1, MIMS2, HGF, METTL16, IFRD1, PAX7, MEIS1, GBX2, MGST1, EPN1, DUSP5, ZNF254, NKX6-1, ABCA1, HMHB1, MAFF, ZFHX2, CBLIF, WDR6, PLD1, ADGRF5, TP53AIP1, TDRD3, ADRB1,
ADAMTS7, SPICE1, CUL7, ADAM7, GRM8, BAMBI, TGFBR3, RGS2, ETV2, SNX29P2, JUNB, HMGCR, NAT9, SIAH2, SLC26A1, RPL37A, GTPBP10, AKAP7, ZC3H7B, BARX1, KRTAP5-9, CNTN6, CYP2W1, MXD3, GKN1,
ZNF611, SULT2A1, NAA10, PSG4, GIPC2, ALPL, LY6D, ALLC, SGSH, DDR1-DT, LRP6, MYL6, ZNF701, ST3GAL6, RHOB, ATP8B1, GRK3, RBMS3, ETV5, POU5F1P4, HTR7P1, GSTCD, ARHGAP18, DHCR7, DAB2,
PNPLA3, MAB21L4, H1-5, CYP4F8, IDH1, ANKRD40CL, ARMCX3, FOXL1, CREBL2, FOXL2, PCDHB8, C1QTNF1, IFNA1, TUBD1, ELOVL5, ACVRL1, FADS2, CEBPB, SRPK3, PTH1R, IMPG1, ZNF391, B4GALT1, ACSF2, HSD17B7,
ID2B, CSHL1, GALNT2, VEZT, HNRNPUL2, PURG, ZNF674, MSH4, VAT1, POU2F3, NCLN, RINT1, CEP152, TOB2, TXNRD2, SEC14L2, MTA2, LEF1, CEP295, SNAI1, MMP10, PDGFC, H1-6, ANGPTL4, SUPT6H,
ZC3H12A, HMGCL, PTTG2, QPCT, IL25, RPL5, ADAMTS4, HMGCS1, ADAMTSL2, TRMU, PBX2, MZT2B, SDC3, LINC00588, CSN1S1, FBXW12, BCAT2, MYH3, SLC50A1, CRYGD, ADAMTS9, MATN4, VTN, ZNF549, KIAA0894,
CLIP4, USP6NL, GPD1L, DEXI, BTBD7, PRKD1, PARP11, ZIC4, H2BC15, KRT12, ZNF768, NDUFA11, RND3, ZBTB3, MBTD1, KLRA1P, PPP4R4, PGGT1B, TPD52L1, KRTAP1-3, MVK, TPSD1, TSPYL2, DOK4, BTF3P11,
H2BC3, ADRA1D, OGFOD1, AGTR1, CELA3B, CSH1, COLEC11, HPS4, CFAP45, LOC100506469, ABCB4, TBC1D8B, PLEKHJ1, GPR85, IER3, ITGA2, TKFC, CTSA, ALPG, EPO, LMO1, SAMD4B, LIN28A, GK, RPL41,
CMKLR2, PHLDA1, HSPA9, ZNF214, OR10C1, ASIC4, KLKB1, UNKL, DAPK3, LRRC8E, THAP3, ZNF225, CCL17, BCL2L11, MEX3D, ADARB2, FAM224A, VDR, VAPB, SMIM14, ZNF385D, OR2H2, FNDC3B, C14orf93, ZFP2,
OR2J2, NQO2, PCDHGA11, FLT1, H19, SULT2B1, EPHA7, EXD3, NAMPT, SENP7, TCF15, CXCL11, KLK12, EN1, IBTK, RAPSN, BSDC1, CHGB, ATXN7, DDX49, RABEP2, TLX2, ANKRD30B, HESX1, MUC7,
MTSS1, KDM5C, GNA12, SIGLEC1, ZNF721, KCNB2, LOC202181, HDAC11, MARCHF4, IFNA6, ZNF419, GASK1B, CER1, GFER, GFRA3, DBT, AKAP5, POGZ, KDM4A, LIPF, RCE1, MAP7D3, CLUH, EXOSC1, BBS2,
GTPBP4, CHCHD2, MYO1C, HIBCH, ATP10A, GNAT3, UCP3, VN1R1, MED25, LRAT, MYH6, TMEM212, CCDC102B, OR7E24, AKR1B10, MSI1, ALPK1, SIRT5, DACH1, C3orf52, C3AR1, CDH2, RBP1, MAGEB3, SUZ12P1,
ERP44, STMN3, H2AC25, BBC3, CREB3L2, WDR43, TMOD2, DDX56, ANKRD1, HGC6.3, DLX6, POLR1F, CRYGB, TIMM8A, HSD17B14, PORCN, CYP3A5, CSH2, SERPINA5, PITX3, SLC12A1, PHC3, COL10A1, PRDM13, MYEF2,
FBXL7, NR0B1, ZSWIM8, GATC, HYAL4, ARHGEF38, LINC00260, RPE65, PAQR5, JADE1, ANKRD2, ADAMTS1, OR7E87P, NIT1, SDC4, CNGB1, RHBDD2, COASY, ANGEL1, CROCCP3, CYP19A1, KANSL1L, XRCC3, BPNT1, CCL27,
PHKB, SLC35E1, LOC647070, LONP1, ASIP, ZNF160, CCAR2, TAOK1, R3HCC1L, CYSLTR1, ZNF460, PLAAT2, HNRNPL, LZTR1, PRLR, TRAPPC2L, MMP20, SRF, TFE3, TSSK2, AVPR2, ZNF112, IFT22, USP27X, S100A5,
GJA5, DNAJC28, CYP7A1, PCDHGB5, RARA, PCNX4, PI4K2A, HDAC7, CDH17, STARD8, H3C11, POM121, TEP1, THPO, UNG, CYP4F11, APOA2, CTPS2, EDA, FMO2, STEAP4, RASIP1, HEY2, CDKN1C, NIN,
DEFB4A, FAM120A, NFATC4, PMFBP1, RNF25, CSN2, ANKRD53, GK3, GNRH1, MROH9, ATP4B, DDX24, VCAM1, PPEF2, IKZF5, RSAD2, ACO1, ID2, POLDIP2, SH2D3A, IFT70A, GTF3C5, PNPLA2, CCDC40, DLC1,
RPL36, TMEM97, LGSN, LAMC3, KRTAP1-1, TMEM40, ANGPTL3, WNT6, SCPEP1, HADHB, TOMM40, SEC22A, LHX1, PRX, GRWD1, PDX1, EFNA2, NHERF2, CDK2AP2, PLA2G10, PEX3, IFNB1, VPS13A, EVX1, HOXB1

Low expression (222):
PPDPF KRT2 NEUROD2 ZC3H3 PRSS21 TMEM260 PSMB9 H2AZ1 MCM3 TNFSF8 COMMD8 RBM22 ZC3H4 RCHY1 SLC39A2 PAPSS1 SRSF8 PARP1 UBE2D2 CDYL SNRNP35 HTR1A TALDO1 SEMA7A EIF1B
RNF113A VTI1B ATP13A1 UBE2R2 EPPK1 RNF44 SETX UBE2A MYBPH HK1 BAG5 SESN1 BEST2 RNF38 RNF20 CHFR SF3A3 KLHL1 FOXJ3 PCMT1 SUMO3 AKR1C2 GOLGA7 SLC5A7 PPP2R2A
FYN COPS4 ZDHHC4 TBC1D19 MSRA ZNF706 PRPF18 HPF1 UBR7 CA5BP1 KRT10 AZIN1 TMEM126B NCOA2 ATOH1 CLASP1 CBX1 MIEN1 PPT1 HMCES CLDN17 ISCA2 RANGRF MAPK1 SDF2L1
PLIN1 STAMBP PSMB6 WDR54 MAT2B CAD IFT25 FABP5 ATG2A APMAP YWHAQ CRKL TM9SF2 SLC2A9 PPP1R7 SCAF8 MAP2K1 CARS1 RPA2 UBE2S RNF34 CCNI REEP4 GDE1 MLH1
UTP14C PROZ UBE2E1 SLC25A46 FBXO45 UBAC1 GPR157 TSN AP3S1 TM4SF4 PTP4A2 STX7 JAK1 RANBP9 LUC7L2 RNF103 GPBP1L1 ASF1B GET3 C6orf62 LYRM1 PRPS1 GID8 SSU72 PI4KA
GP9 RAF1 STK24 PPIE LYRM4 NUP93 PCNP H4C3 OGA SPRING1 TBCB CMPK1 SNAP29 UBE2G1 CAB39 MMD KLHDC2 NMRK1 MALL PAFAH1B3 LANCL2 KDM3B DCTN3 ARMC1 TMEM9B
INHBC ZDHHC18 UBE4A SUMO2 STX8 VPS26A ENDOD1 VBP1 PSME3IP1 ABHD3 KLHDC4 H2AZ2 RBM4B UTP18 RBMX ATP6AP2 UBE2E3 CDK19 DBI RTF2 MED24 LPCAT1 HTRA2 CNIH1 MIEF1
NAP1L4 MPC1 LAP3 INTS12 UQCRH TMX1 NOL8 PRKRA DYRK1A PTGES3 GYG1 RUSF1 NUP153 FRAT1 ARL2BP VPS26B NR2C2AP NCOR1 MXI1 EZH1 P2RY4 LIPC BTBD1 TAF7 ARPC5
EAPP WDR12 CTNNBIP1 RASA1 SP3 LYPD3 WAC PSMC3 LRRC47 MKRN1 NUDT16L1 SAE1 ADH5 NDUFB3 ADD3 ITM2A VPS41 PDCD10 HMGB2 HILPDA RC3H2 CRELD2
